Coenzyme Q cytochrome c reductase deficiency of
Homo sapiens, Enrichr library Rare Diseases GeneRIF Gene Lists

Set type: genes associated with a disease
Resource: https://www.ncbi.nlm.nih.gov/gene/about-generif

Genes (46):
- COX4I1 (cytochrome c oxidase subunit 4I1)
- UQCC2 (ubiquinol-cytochrome c reductase complex assembly factor 2)
- ETFDH (electron transfer flavoprotein dehydrogenase)
- BCS1L (BCS1 ubiquinol-cytochrome c reductase complex chaperone)
- NDUFS1 (NADH:ubiquinone oxidoreductase core subunit S1)
- MT-CYB (mitochondrially encoded cytochrome b)
- COX6B1 (cytochrome c oxidase subunit 6B1)
- UQCRQ (ubiquinol-cytochrome c reductase complex III subunit VII)
- C1QBP (complement C1q binding protein)
- PPARGC1B (PPARG coactivator 1 beta)
- ATP5MG (ATP synthase membrane subunit g)
- SURF1 (SURF1 cytochrome c oxidase assembly factor)
- UQCC3 (ubiquinol-cytochrome c reductase complex assembly factor 3)
- CACNA2D1 (calcium voltage-gated channel auxiliary subunit alpha2delta 1)
- LYRM4 (LYR motif containing 4)
- EXOSC3 (exosome component 3)
- UQCRFS1 (ubiquinol-cytochrome c reductase, Rieske iron-sulfur polypeptide 1)
- COQ4 (coenzyme Q4)
- MT-TF (mitochondrially encoded tRNA phenylalanine)
- RNR2 (RNA, ribosomal 45S cluster 2)
- BOLA3 (bolA family member 3)
- NDUFA13 (NADH:ubiquinone oxidoreductase subunit A13)
- SCO2 (synthesis of cytochrome C oxidase 2)
- HIF1A (hypoxia inducible factor 1 subunit alpha)
- TERT (telomerase reverse transcriptase)
- UQCC1 (ubiquinol-cytochrome c reductase complex assembly factor 1)
- TMEM70 (transmembrane protein 70)
- COX6A1 (cytochrome c oxidase subunit 6A1)
- NDUFB11 (NADH:ubiquinone oxidoreductase subunit B11)
- FXN (frataxin)
- RANGRF (RAN guanine nucleotide release factor)
- UQCRC2 (ubiquinol-cytochrome c reductase core protein 2)
- EPO (erythropoietin)
- ATF4 (activating transcription factor 4)
- TTC19 (tetratricopeptide repeat domain 19)
- DHODH (dihydroorotate dehydrogenase (quinone))
- LYRM7 (LYR motif containing 7)
- COX6C (cytochrome c oxidase subunit 6C)
- AIFM1 (apoptosis inducing factor mitochondria associated 1)
- COQ2 (coenzyme Q2, polyprenyltransferase)
- COX7A1 (cytochrome c oxidase subunit 7A1)
- TP53 (tumor protein p53)
- MT2A (metallothionein 2A)
- MTO1 (mitochondrial tRNA translation optimization 1)
- UQCRB (ubiquinol-cytochrome c reductase binding protein)
- PPARGC1A (PPARG coactivator 1 alpha)
